Gene list: Pre-Gestational Diabetes
Species: Homo sapiens
Database: Harmonizome dataset DisGeNET Gene-Disease Associations
Link: https://www.disgenet.org/browser/0/1/0/C3828492
Set type: disease
Association: gene-disease associations curated from genetic association studies
Measurement: genetic association by data aggregation from genome-wide association and other genetic association studies

Genes (8):
- CHDH (choline dehydrogenase)
- GLS2 (glutaminase 2)
- GFAP (glial fibrillary acidic protein)
- NOS3 (nitric oxide synthase 3)
- HNF1A (HNF1 homeobox A)
- MMP14 (matrix metallopeptidase 14)
- FOXP1 (forkhead box P1)
- INS (insulin)
